Transcription factor: TLX3 (T cell leukemia homeobox 3)
Species: Homo sapiens
Database: ChEA3 tissue library, endocrine glands
Content: genes co-expressed with the factor in samples of this tissue

Co-expressed genes (300):
RP4-608O15.3 MTCO1P6 RPL13P CSHL1 APOBEC1 GU182352.4 HOXA10-HOXA9 TSPY4 SERPINB12 GU182351.6 OR5T3 OR6C4 ZNF734P CDY2A GPR139 OR5D17P MESTP4 OR5M10 NDUFS5P2 OR7A15P CTD-2282P23.1 UMOD RPL22P5 LCN1P2 RP11-1267H10.4
TSPY6P SSU72P1 RP11-712C7.2 VPREB1 OR5AQ1P OR5J7P OR8H3 RP3-365I19.2 OR4A1P MAGEB5 RP11-386D6.3 OR4A41P CTC-457E21.4 S100A7P3 RP11-281O15.5 TAS2R16 RP11-103C3.2 RP11-521P1.1 OR6K2 RP11-257I8.1 RP11-639F1.1 OR5M6P RP11-169I9.2 OR10G3 POLR3KP1
RP11-438F14.10 RP11-158C21.3 OR4S2 RP11-703I16.2 OR5D13 OR1S1 FRG2MP OR8K3 OR5M5P TSPY13P DUX4L47 ACTR3BP6 OR2V2 BP-2168N6.1 TRIM48 OR4C12 RP11-397G17.1 XKRYP7 ZNF519P4 RP11-621H8.1 LCE4A RP11-2G17.1 LCN9 SMIM11P1 AP000275.64
TUBB8P4 RPL23AP73 RP11-649E7.8 HNRNPCL2 RPL34P3 OR1D5 ATG4AP1 OR52J1P OR4D9 RP11-3M1.3 PRAMEF10 AC019178.2 OR5M1 RP11-287F9.1 NMNAT1P2 AC006130.4 RP11-735A19.2 KYNUP1 RP11-1H8.6 MESTP2 CYP4F44P MSGN1 RP11-407A16.1 OR6C3 OR14C36
OR10G1P RP11-1324A7.2 RP11-573G6.2 OR51L1 RP11-12D5.5 RBMY1D SCGB1D4 CTD-2230M5.3 OR2Y1 OR8H2 OR8I2 MRPS33P3 ABCD1P4 IFNA14 SSU72L6 RPL35AP RP11-451H23.2 RP11-51L5.4 HPRT1P3 AC010468.3 OR6C5P OR5D2P DUTP5 UBTFL2 COX6CP3
FRG2IP AC005034.2 ZNF736P6Y TPRX2 RP11-16F15.4 OC90 AC009500.2 RP11-63K6.4 OR7E160P RP11-374M1.7 RP11-21C4.4 RPL7P53 HIGD1AP10 UGT2A3P7 RP11-405F3.2 CER1 ENPP7P9 CTD-2206N4.5 LL22NC03-30E12.13 RP11-118M12.2 STMN1P2 IL6RP1 AC018880.1 OR5D14 RP11-533K11.1
OR51H1 ALG1L5P GAPDHP57 PAICSP7 RP11-179G8.1 SNX18P27 PUDPP3 HMGN1P19 RP11-241I20.4 OR5AP2 TRIM42 RP11-317G22.2 OR10B1P OR5AO1P RP11-468N14.09 AC079776.6 FUNDC2P3 FRMD8P1 FLT1P1 CST11 RP11-420H19.1 CUL4AP1 BNIP3P2 CTD-2345H1.1 LRRC34P2
NDUFS5P6 RP11-432M8.10 RP11-662I13.1 RP4-657M3.2 FARSBP1 OR6C1 RP1-21P18.1 RPL12P48 OR10A3 SAGE2P OR56A4 XTBD1P3 RP11-96J19.4 RP11-702C7.2 OR4V1P RP11-385N17.3 RP11-617O8.1 ELOCP29 MTCO3P10 RP11-33E15.1 GUSBP12 OR2G2 CST8 ALDH7A1P3 NR1H5P
KRTAP21-4P ADAM24P CDK5P1 MTND4P29 RP4-539M6.18 RPL13AP SUMO2P6 HMGB3P11 RP11-252O18.2 RP11-291C6.1 MRGPRX4 AC004866.3 FRG2JP DAZ1 IGHVII-30-1 OR7D4 TMEM114 RP11-790I12.6 RP11-737F10.1 USP17L21 RP11-61K20.1 NDUFS5P3 CTD-2545G14.2 AC006548.26 RP11-393N21.1
RP11-234P3.4 SLC20A1P3 RP13-313G19.2 AC010967.1 RP11-193H5.9 ELOCP4 KB-288A10.17 HSPE1P16 CTD-2005D20.1 RP5-901A4.5 MTND4LP16 XXBAC-BPG118E17.10 RP11-388E23.4 OR3B1P HMGB3P8 RP11-814M22.2 RP11-170L9.1 OR5BP1P RP11-87N24.1 RPEP5 CTA-21C21.1 RP11-116O11.2 MTCYBP8 TPT1P8 OR5M14P
MTND3P17 MTND6P8 RP11-126M14.1 RP11-513D4.3 CT47A11 RP11-359P18.5 OR7E97P RP11-312B18.1 RP11-379I19.2 RP11-552J9.12 RP11-359P18.6 RP11-557C9.3 RP11-303G3.10 KATNBL1P4 NDUFA5P5 RP3-378P9.1 RP11-502F1.2 PYY3 MKNK2P1 TRAPPC2P8 CRYGB AC073987.2 CYP4F36P AC013442.1 HMGB1P15
UBQLN4P2 RPS21P8 RP11-272P10.3 RP11-146P2.1 AP000358.5 OR10J8P MRPL57P7 CH507-254M2.6 PRYP5 AC006328.9 CH17-223I5.1 CLUHP2 GU182343.7 IGKV2D-19 IGLVVII-41-1 RP1-20I3.3 RP11-485B17.9 RP11-693I21.1 RP11-73B8.3 KB-1582A10.1 AC002523.1 KRTAP23-1 RP11-108M12.2 NUTF2P8 GU182343.1
